MP:0008114 abnormal Kupffer cell morphology
Mus musculus, Enrichr library MGI Mammalian Phenotype 2017

Set type: genes associated with a phenotype

Genes (18):
- Ccr1 (C-C motif chemokine receptor 1)
- Ccr5 (C-C motif chemokine receptor 5)
- Cp (ceruloplasmin)
- Csf1 (colony stimulating factor 1 (macrophage))
- Ctbs (chitobiase)
- Entpd5 (ectonucleoside triphosphate diphosphohydrolase 5)
- Foxo6 (forkhead box O6)
- Glmp (glycosylated lysosomal membrane protein)
- Hgsnat (heparan-alpha-glucosaminide N-acetyltransferase)
- Man2b1 (mannosidase 2, alpha B1)
- Manba (mannosidase, beta A, lysosomal)
- Naglu (alpha-N-acetylglucosaminidase (Sanfilippo disease IIIB))
- Neu1 (neuraminidase 1)
- Ngfr (nerve growth factor receptor (TNFR superfamily, member 16))
- Prkag1 (protein kinase, AMP-activated, gamma 1 non-catalytic subunit)
- Rfx5 (regulatory factor X, 5 (influences HLA class II expression))
- Uaca (uveal autoantigen with coiled-coil domains and ankyrin repeats)
- Zdhhc13 (zinc finger, DHHC domain containing 13)
